# neurodevelopmental disorder with parkinsonism or other movement abnormalities

Organism: Homo sapiens
Source: Alliance of Genome Resources disease annotations
Evidence codes: IAGP association of genotype and phenotype

An autosomal recessive intellectual developmental disorder that is characterized by mild to severe developmental delay or intellectual disability and movement abnormalities including spasticity, early onset-parkinsonism with dystonia, myoclonus, or a combination of these and that has material basis in homozygous or compound heterozygous mutation in the EPG5 gene on chromosome 18q12-q21.

Associated genes (1):
- EPG5 (ectopic P-granules 5 autophagy tethering factor): implicated, IAGP

Identifier: DOID:0051076
Synonyms: NEDPAM
Parent terms: is a autosomal recessive intellectual developmental disorder
